Gene set: hsa-miR-4740-3p
Species: Homo sapiens
Database: Harmonizome dataset TargetScan Predicted Nonconserved microRNA Targets
Link: http://www.targetscan.org/cgi-bin/targetscan/vert_70/targetscan.cgi?mirg=hsa-miR-4740-3p
Set type: microRNA
Association: target gene-microRNA associations predicted using nonconserved miRNA seed sequences
Measurement: association by computational motif search

Genes (159):
PIK3C2B, STXBP4, ZNF518A, ALG2, TMEM217, ASGR1, STYK1, SLC5A12, SLC43A3, UCP3, TXLNG, SLC25A18, OSBPL9, EHD3, CNNM3, SCN4B, REEP5, RNF114, CBX2, KLF15, ZSCAN2, LARS2, COPS7A, SMTNL2, DUSP5,
EIF4G1, DEPDC1, STARD9, PFDN1, VAX1, EDN3, RAPGEF5, SMYD1, NXPH4, FBXO31, VAV3, SHC1, SPATA33, ANK1, PPP1R18, IGDCC3, UROS, SZT2, PITX1, MAPK8IP3, DCUN1D2, ARFGAP1, IRF5, CHRNA2, SMOC1,
APOBEC2, PDE7A, KLC2, CCND1, GALM, RFX2, RABL2A, PNKD, RABL2B, FLT1, GOSR2, ANKIB1, SFT2D3, LHX3, MPDZ, PARD6G, NAA50, ADCY9, SLC8A2, AKT1, PID1, NHERF2, ARFRP1, KDSR, OCRL,
GAS7, DOCK10, ARPIN-AP3S2, HOXD8, MTHFSD, AAK1, UNC13A, AP3S2, EIF4ENIF1, JKAMP, KCNAB2, TMEM248, SUZ12, TTI2, PIERCE2, HPGDS, UFSP1, PPP3CB, TM2D1, CHST1, PCSK6, CDH5, NFS1, ATP8A1, HKDC1,
SECTM1, SLC38A2, DPH5, PDE4DIP, COPZ1, IQSEC1, SPTBN1, BEND2, KCTD15, RTRAF, EHD2, SLC2A4RG, SLC17A4, AKAP7, NEURL1, ARL3, TMEM134, CPT1A, TMC4, ADGRF5, TMEM132E, TNFSF14, LRRFIP2, PDCD2, KXD1,
KCNJ4, GPR15LG, SYT6, PRKX, C22orf23, TIMM8A, CDKN2A, SRGAP2, ADD2, HNRNPDL, HMX2, HOXA9, TAB3, POLR2A, RBM19, KRTCAP3, RFX4, BTN2A1, THBD, LDLR, CBLN2, ENOX2, C2orf72, DCLK3, ESS2,
ADAM12, TRNAU1AP, RBM12, ACVR1B, TRPM7, ARPP19, NF2, ATG10, CDK9
